# ZNF395 (zinc finger protein 395) (part 1 of 4)

Organism: Homo sapiens
Source: GTRD 20.06
Method: at least one ChIP-seq meta-cluster of the factor in the promoter, -1000 to +100 bp from the transcription start site

Bound genes (9412):
SRD5A3-AS1, KIAA1191, ZNF628, TAX1BP3, GRB10, ORC1, PHYH, MICOS13, H3-3A, DCP1A, CCT6B, TOR4A, PSMD8, FAM193B, CREB1, RBM23, PAPSS1, ZFP30, ENSG00000227685, NOL8, TFR2, ADK, USP12, SOS1, CCDC77,
PACRG, ENSG00000249240, JADE1, PTCD3, AL139099.4, CEP131, DHDDS, RAB18, AL592431.2, KIF3A, AREG, RNU1-108P, FAM120AOS, AP000474.1, HDAC4, NDUFAF6, NCAPH, ENSG00000259315, TMEM123, ENSG00000274381, NKRF, ATP10D, ENSG00000227706, PAPOLA, ENSG00000249673,
TRPT1, GART, EIF4A3, PPP2R5E, CYCS, PPP1R15A, BCL2L11, LOC124906348, IQCH, ENSG00000273331, STUB1, ADAM15, PCGF1, LINC02652, NICN1, RIC8B, AC012065.1, ZNF140, MIF4GD-DT, SNRNP27, MIR4519, OSBPL8, AC005332.4, ZGPAT, C20orf203,
ENSG00000259404, CARMIL2, SAXO5, EPCIP-AS1, FXR2, MSTO1, KLHDC1, NPM1, TMEM97, SLC25A37, DDHD2, DRC4, CKLF-CMTM1, LTA4H, RN7SKP168, AL121985.1, PIP5K1B, ATP6V1G2-DDX39B, GAL, GRIK1-AS3, UMAD1, KLHDC8B, RBM47, TTC12, ENSG00000215790,
MKKS, SSH1, ENSG00000274259, ENSG00000214533, SEC14L5, BDNF, SNHG20, TUBB3, RMND5B, KLC1, MYC, OLFM2, SNX8, SSC4D, ENSG00000247317, HDAC10, CCDC88B, NIPSNAP3B, ZDHHC3, ICAM1, AKT2, TULP4, ENSG00000271857, SPIRE1, RNA5S12,
UBL7-DT, SF3A1, NDUFB7, SLC38A12, WT1, ANKHD1-EIF4EBP3, ELAPOR2, LINC00853, SELENOI, PRR9, VPS36, DENND2D, TMEM205, E2F3, ENSG00000273734, ZC3H13, AP001363.2, DOCK8, AC007601.2, YTHDC1, RAB8B, PEX10, ENSG00000249888, AC007389.5, PEX16,
RNA5SP146, UQCC2, ENSG00000255921, PLSCR2, MCPH1-DT, LINC02724, MRPL20, AL133551.1, NT5C2, MAP2K5, PTPRN, UQCR11, ENSG00000278952, ITGB1BP1, ENSG00000253695, ZNF419, CCAR1, NUP35, CEP128, AC011498.1, COX11, AL118558.3, HNRNPU, SINHCAF, FAM161B,
PPP1R26, DECR2, NOP53, SNORD55, AQP8, AC132872.1, PHLDA1, RC3H1, UNC5B, PABIR3, ENSG00000271099, MYL12-AS1, ENSG00000120709, KANSL3, FRS3, ZNF391, ENSG00000250535, BAIAP2-DT, SCAND1, DDB1, UBE4B, GEN1, SEPTIN11, RBSN, GPI,
CBX1, LINC02846, MICA, FRG1JP, ENSG00000235371, PCM1, RAB39A, RBM27, LINC02028, TFE3, SNX24, RRN3, PKD1, PARK7, NHLRC3, JUNB, WDR25, ALDOA, PLBD2, BTBD1, WNK1, ATF3, SCFD1, MPHOSPH8, SMURF1,
MIR22HG, GIT1, GPD1L, LINC02848, MRPS18A, KLHL17, CELF6, ATP5MC1, HOOK2, MTHFD1L, TRIM56, RPN1, ENOPH1, EVA1B, ENSG00000228242, RAP2A, WDR11-DT, RPL29, AC001226.1, ANKRD46, ZBTB9, ENSG00000260806, ADCY9, VPS13A-AS1, GTF2H4,
HMGA1, IQCC, GDE1, JPX, ZNF652, ZNF397, AGPS, GFY, ZNF280C, AL732314.6, ENSG00000279713, DEDD, P2RX1, DYSF, KLHL2, SYT7, UGGT1, RPL26, ZNF414, RPLP2, LINC02453, CDK5R1, NEK1, ENSG00000267452, LRCH4,
TIGAR, IQCE, UBE2L3, AP000944.1, NPRL3, CDC42BPG, BTBD9, LINC02683, KDM6B, NDUFAF1, CCDC9B, TRAPPC6A, METTL2A, AC018761.2, DCTN3, ORMDL3, LINC03140, RPL22, MLLT10, SSU72-AS1, NDUFS3, SUGT1P4-STRA6LP, ZFP90, ASAH2B, NARS2,
PGM2L1, DHPS, WDR36, FBXW8, LTBP1, CAND2, COPS5, AC020659.2, UBE2R2, RPIA, PPP1R7, PATZ1, ENSG00000267340, RNU5E-6P, CSNK1E, CCNB1, BCR, IFT70A, GOLGA1, VWA8, EXO5, BCRP8, RIDA, MTFR2, METTL25B,
PSMB7, ALG10, SSH2, RNU6-409P, ENSG00000279430, ENSG00000258704, FEM1B, LARS2, MCAT, NOX5, TBX6, NKAIN1, PLPPR3, TMEM237, RHOF, ECH1, AL592164.1, IGLV3-21, ARFGAP2, SLC52A2, PSMD11, LRRC37A6P, RNA5SP456, H1-9P, NUP42,
RCCD1, MARCHF7, TMEM126A, TGFBRAP1, SYNDIG1L, STRIP2, ENSG00000264538, ANKRD13A, TJP3, ENTPD3-AS1, ENSG00000258653, TBL1XR1, DOK1, GEMIN7, UBE3D, GPAT4, PINK1, WDR4, PPP1R14B, TIMM50, RABEP2, LOC124904613, FCGR2A, ENSG00000206145, MIR378D2HG,
ZNF311, PROCR, AC083843.2, TLDC2, PGD, LAMP1, PEX12, EIF5, AC127024.2, PGS1, PURG, FBLL1, DNM3, OSBP2, FABP5P3, PLA2G12A, MMP15, KLHDC9, ENSG00000260498, LOC105370061, MINDY3, ZNF224, C11orf91, TBX10, ENSG00000255432,
ST6GALNAC1, KIF14, PLA2G4D, ZNF57, CCR5AS, KPNB1-DT, ZBTB38, CDCA8, LOC124900476, ENSG00000250264, ARHGEF2, CLCN6, LOC105372738, ZNF830, CRYBG2, ABR, AC020910.5, PARP1, UCP2, U47924.1, XKR9, POLR1B, MKNK2, RAB3D, TYW1,
FBXO28, DYNC1I2, ENSG00000279565, DYRK3, RAD52, PROSER2, ATP5F1C, ULK4, RPL35A, ENSG00000267265, RHOT2, AL391069.3, QTRT1, ENSG00000275674, CASC2, ENSG00000226074, ITM2C, TPBG, WWTR1, MFSD2B, ZMIZ1-AS1, COASY, FIRRM, SLMAP, CENPO,
SDHAP2, SNRPG, BUB1B, DNMT3B, TTLL12, HROB, LINC01098, TMEM39B, ENSG00000267360, TRNAU1AP, ENSG00000237945, GHRL, SLC41A1, NPAT, RBCK1, LINC01149, LINC02356, STAG2, RMI2, ATP6V1G2, FHIT, ITPR1-DT, LINC03040, AHNAK, SEC61B,
ANXA11, KRCC1, ENSG00000227755, ADCK2, IER3IP1, AC009961.1, KIF18A, ENSG00000250222, LOC127814295, SATB2, DRC9, REST, RNU6ATAC, LRRC37A3, MAST1, AC233992.3, NUP98, TPGS1, KANSL1, BMF, HELQ, EXOSC7, PTBP3, BRAP, HOXC5,
CD164, SUGT1-DT, DNAJB14, NBPF1, HIPK1, RAB40C, RGS10, PUM1, TAF11, NABP1, POLR3F, GPNMB, WDR45B, RTL10, RSPH1-DT, SHLD1, RNVU1-27, DNAAF3-AS1, SQSTM1, VWA8-AS1, PUM3, USP2-AS1, SMAD5, PDPR, CCDC144NL,
RBM17, TDRKH, ABCA15P, RAD9B, MRPL11, NAA60, FLYWCH2, SSR2, ENSG00000226239, AC110769.2, PMF1, CASK, ENSG00000259943, AP1M1, MCTS1, ENSG00000249898, NAT9, DYNLT2, SEZ6, CCZ1P1, SLC39A7, NDUFS6, ASB15-AS1, PTPRF, LURAP1,
TOP2B, TRIM5, GORAB, UBE2E1, ID1, GPCPD1, ARMH4, VMA12, LPIN2, TLR1, SPAG4, ENSG00000228323, TRIM24, NRSN2, ENSG00000233509, COX16, AKAP10, MIR6781, ENSG00000227540, SUN2, LINC02863, RPL36, MRPL58, OAZ3, VTRNA1-2,
KCNIP2-AS1, UBAP1L, TRMT61A, TUBA1C, NOA1, LILRA2, ENSG00000232332, SLF2, SLC7A7, GRIPAP1, RNF185, ENSG00000280987, IQSEC1, AC092068.1, GRM1, LGALS8, TNRC6C-AS1, RNU11, ACTR3C, ENSG00000279708, PIAS4, ZNF684, MSANTD2-AS1, FBRSL1, TSPYL1,
SNX15, RAP2C-AS1, AP5M1, AC021549.1, SP6, FAM131C, TIMM17B, GOT1-DT, ENSG00000269388, NUDT2, POLR3C, SIAE, LZTS2, FN3K, RRM1, AC008572.1, SYNJ2BP, ENSG00000265818, ATP2B4, ABHD1, CORO7-PAM16, ITGB1, LRRC27, LOC100505942, MRPL30,
TMEM9, DSN1, HPCAL1, SIMC1, NHERF1, KMT5A, ZNF189, PPP4C, ZNF84-DT, ZNF749, CENPL, ARHGAP22, EPB42, ENSG00000256028, SECISBP2L, SMYD4, SERTAD3-AS1, EPM2A-DT, CAPN15, CASZ1, MKRN1, DHFR, MAPK8IP1, CLN6, SDHD,
GCC2-AS1, KDM7A, FLNA, STOML1, IPO8, ENSG00000268750, NFYA, HMBS, NR2F2, BAX, FLT3LG, LINC01890, MEF2C, SMAD4, MLF1, SIRT5, MUS81, NSA2, LINC03021, PHF12, AC008608.2, DCP2, ENSG00000255234, ARFRP1, AC008443.4,
CFLAR-AS1, MATCAP2, RN7SKP114, HEXA, KDM3A, STARD3NL, TM2D1, ALAD, ADAP2, FTO, RCC2-AS1, KDM4B, TRAM1, AC078846.1, DAXX, PRMT3, SCG3, TMEM217, ZNF668, ZNF772, C22orf39, NFRKB, IMPDH2, CCNC, PRPF31,
WASHC2FP, MAD2L2, NPAS1, C17orf75, CCDC136, AC079305.3, TPR, NDUFB8, DENND5A, AC211476.2, AC104984.1, TSNAX, ATM, SDHAF3, DAPK3, SKA2, IL20, MED4, BROX, SAT1, TMEM11-DT, AL162171.1, ILRUN-AS1, ENSG00000259130, AP3D1,
HERC6, OTUD3, NKAPP1, NEK2-DT, MXRA8, AKAP3, PROSER1, ABCC4, ENSG00000261071, AC010319.3, KDM2A, TYW5, GLOD4, RPS15, METTL17, CCDC71, AL590385.1, MIDN, PIGO-AS1, STAT3, ICAM2, NR0B2, CA13, CCDC174, ENSG00000258674,
ZBED5-AS1, ENSG00000279126, EIF1AD, PSMC1, GNE, PTGES2, LINC00667, RN7SL346P, PPP4R3B, TMEM214, TFPI, MIR3124, ENSG00000277602, ISL2, MSH5, CSNK1G1, CCRL2, NUDT13, SCLY, GRAP2, DHODH, VASP, ZNF615, PIGK, ENSG00000259522,
REXO1, SRGAP3, INTS10, SPEG, PRR7, GNB4, SNRK, MIR4530, TLCD1, EDEM1, BNIP3L, TRIB2, ACER3, DNAI4, AC116025.2, PFKP, COX15, GPHRB, ENSG00000280426, ARHGDIB, ATRAID, NOP35P1, MALSU1, SAR1B, ENSG00000258465,
FSD1L, CDK14, MTIF2, RCC1, MYL4, ENSG00000213888, LIMD1, INTS4, MAX, CCDC124, AXDND1, PEDS1-UBE2V1, AC134349.1, ARHGEF12, ENSG00000225760, LRRC14, TMCC2, CRTAP, PRKD1, TPI1P2, CIAO1, RACGAP1, FANCA, ENSG00000260404, ZZEF1,
ENSG00000258384, TCF3, CYB5D2, GPR6, AC011468.5, CCT6A, RAB3GAP2, CISH, CELF3, LACTB2, IQCK, SPA17, CDC42EP2, DUSP1, GCN1, PI16, SETX, TBC1D31, AC092143.2, CUTC, CCDC47, NRDC, FNIP1, BDP1, PADI2,
MRPL51, IFT80, PLEKHH3, RC3H1-DT, LINC02288, ZNF83, PRELID3BP5, SLC10A3, SEC16A, KLRK1-AS1, COQ5, WDR41, AC093904.1, ZNF691-DT, ACTR3, DNHD1, TTC41P, E2F4, GRHL1, LINC01606, FTL, LINC00656, ZNF3, RNF5, AC090844.2,
ZNHIT6, CPT1C, CCNL2, ASXL2, TXN2, TMEM258, LOC124904535, ARL8B, BCL2L1, RRP9, PER3, RRBP1, HBS1L, CEND1, STK4-DT, MAST3, STARD3, CFAP410, MRPL35, LINC00933, ENSG00000235910, H4C12, ABCC10, GDF15, NOP10,
USP45, MIR4754, CNTNAP2, SYK, CACUL1, SNHG1, ENSG00000280022, GRK2, LOC124905119, HMOX2, RNF8, ENSG00000255236, RUBCN, ZW10, SNORD42B, GAS5, ENSG00000283117, CCDC138, MPG, SRP9, USP2, FLVCR1, MIR1208, ENSG00000240875, NR2F2-AS1,
DNAJC17, MEGF9, ENSG00000268790, C2CD2, ENSG00000275944, ENSG00000282836, ZNF821, HNRNPDL, MBD2, ASF1A, UBAP2L, POC5, PHACTR2, TTC14-DT, SPATS2, ZNF354A, LZIC, LOC101929566, LRRC8D, JMJD1C, ANKMY2, SLC37A4, ITFG2-AS1, CYP4V2, CFAP54,
CHD6, MAPK7, AC009720.1, RC3H2, TGIF1, SESN1, ENSG00000124224, STEEP1, ENSG00000271380, NUP93, ENSG00000258446, ZC3H15, SLC6A8, ENSG00000250496, LRG1, ENSG00000235151, ENSG00000232412, KAT2A, AMZ2, FIRRE, MIGA2, OXA1L, RNF217, TBC1D19, SNORD25,
LOC124903670, IFT81, HNRNPA1, ALKBH5, LINC02831, SORBS1, ENSG00000267778, ERH, ENSG00000223528, PPM1G, PIK3R2, PDE7A, SUCLG2, PSPC1, RBBP8, MOAP1, DNAJB12, MRPL22, ENSG00000273654, H3C13, SHOC2, SNRPA, NAPA, ENSG00000273189, DENND1B,
ICAM4-AS1, ASB16-AS1, ZNF283, YME1L1, NHEJ1, SMG1P1, LOC93429, CHAC1, TAF5L, AC007728.3, ZNF213, CHILL1, GPR158, ENSG00000223624, ENSG00000267740, RSL24D1, LLGL2, DR1, FEN1, HAAO, ENSG00000270412, ABCC5, RNF167, SZRD1, AF129408.1,
LINC01778, LINC01169, TRIR, DUSP11, LRRC8C-DT, ABI2, RN7SL75P, SMIM20, C5AR1, CD59, GPR35, SLC10A4, Y_RNA, TSR3, STEAP1, TOLLIP, UBA5, EIF2B5, DNAJA3, H4C5, MIS18BP1, RNU6-1227P, CYTH1, LRGUK, BKGD,
MESP1, KCTD21, CARHSP1, TEDC1, CTCFL, PDLIM7, AL133520.1, CMBL, PC, FBXO32, ATXN7L3B, ZFTRAF1, EHD2, MOSPD1, RHBDF1, IDH3A, ENSG00000272523, GABPB2, NUDT3, PAF1, ALKBH4, BBIP1, BLCAP, PRKCH, KDELR3,
ENSG00000233058, PYCR3, CLASRP, ERAL1, HERC3, DUSP8, NOC3L, HEMGN, POLD1, FDX2, C1GALT1, SPACA3, SCRIB, RABAC1, CDKN2AIP, TUBGCP6, MIX23, ABCB6, AC103952.1, PKN1, LOC124904411, MFAP4, NFATC3, PMF1-BGLAP, PTS,
WSCD2, EPS8, STK3, ZNF12, FOXO3, WDR11, ATG4D, VGF, ARFGAP1, ESR2, UBA1, TIMM23B, P4HB, ENSG00000256632, TFPT, RNF6, ZNF235, CDC16, FGFR1OP2, RECQL4, RPSAP28, RPS18P3, CTDSPL2, AC005229.4, ENSG00000188223,
LIX1L-AS1, CSTF1, CDR2, FDXACB1, TPK1, NPAS2, ENSG00000258082, PSMD9, GPANK1, PDZD9, FLG-AS1, RAB5C, AC013394.1, EIF5A, ENPP3, HOXB6, YPEL4, MAEL, ANAPC16, DEF8, PDIA5, HEATR6, EMC9, MIR4733, PRKDC,
ARID4B, GAD1, ENSG00000260537, KIDINS220, CETN3-AS1, ZNF134, ENSG00000233547, MACIR, DRC3, SNX3, DTNB, ENSG00000281676, SAMD14, COX8A, OTUD7A, RNU1-8P, TCP1, ARNT, SLC25A4, FBXO24, NSMAF, ZNF350, ENSG00000197912, AL133467.2, CCDC51,
PLCG1, RNF207, ZBTB35, SMAD6, ATP6V1F, STRAP, ENSG00000255835, PIGB, TSPAN3, PLPP6, TM9SF2, TRIM45, RBBP4, AC098934.4, FCHSD2, LYSET, ENSG00000278324, ORAI3, LOC101928087, LMNA, DEFB133, UBXN6, CNOT2, MAPRE2, ENSG00000237352,
GLCCI1, PLAUR, POFUT4, H2BC26, AC027644.3, CTIF, PRC1, SNORD54, SOD2, VPS28, ENSG00000279691, ENSG00000149557, NFATC2, BCL7B, LGALS3BP, SLC35B1, ZNF784, ZNF791, H2AC11, TSHR, EXOSC9, NFE2L3, CRPPA, USP21, AC010894.3,
LOC101929270, ENSG00000279744, HLTF-AS1, ZNF839, DGKZ, ENSG00000259755, GRM2, U2AF2, SOCS4, ZMYM1, SEC11A, EDF1, HNRNPM, CITED2, MTM1, MIR4710, ENSG00000233246, ESCO1, HSPE1, AC100830.2, NQO1-DT, PHC2, GAS2L3, ZNF888, ABCE1,
PRCP, NAA80, TRIT1, AC010913.1, CD33, MIR4674, UQCC4, MZT2B, CD3D, ENSG00000245904, ENSG00000228274, IMMP2L, ENSG00000228393, TSPO, TMEM167B, DPH6-DT, AP005328.1, SFXN2, PPP2R2C, ZNF337, ZSCAN22, RAB24, GSTM4, HMGN1, FBXO38,
COMMD8, ENSG00000239969, REEP6, CZIB-DT, SCN4A, ANKIB1, NUTM2B-AS1, GAREM2, KIFAP3, NAMPT-AS1, HOOK3, SLC49A4, ENSG00000256407, AL137802.2, ENSG00000276302, RPUSD4, GHDC, GNPDA1, CCDC137, MACC1, ZNF138, FAM86C2P, C21orf91, ENSG00000225398, RUNX1T1,
RNU6-218P, PSMA6, RPA2, EBF1, ENSG00000273184, AC087521.3, AC137590.2, AC022182.1, ZNF892, ENSG00000239523, ENSG00000236519, LDLRAP1, QPCTL, GLS, TCAF1, ANAPC4, LINC01436, PKD2L2, ITGAV, RAD51AP2, PPM1M, MED9, HOMEZ, TENM4, ZNF485,
RPL30P12, ENSG00000213904, RNY1, TCEANC2, ZNF654, SNORA13, BIRC5, ENSG00000279063, ENSG00000178882, AC027801.4, PSAP, STAP2, BFSP2-AS1, FAM13A, ZC3H18, PSMB5, SIL1, MIR1207, ENSG00000279791, AC005920.1, SLC2A1, RPL18A, EIF4G1, AC243571.2, EHMT2,
IFT57, RPS15P9, TXNIP, EXOSC4, LARP4B, IRF2, GATA2, IL13RA1, H2BC18, AP4M1, ENSG00000269921, ICAM3, DCPH1, EI24, TEFM, TRIM52, PRR14, RHOC, PPEF1, SEC62, AVPI1, ANPEP, GYG1, ENSG00000250692, ENSG00000255292,
ENSG00000254791, LINC00910, ENSG00000263212, TXNDC11, PACC1, ZNF786, XRN2, SPOP, ENSG00000283528, POLR1F, OPN5, TCIRG1, SNX25, SNORA14B, NR4A1, EMC6, MTSS2, MRPL47, DYNLRB2, CCDC125, COL15A1, CDC20-DT, NEMP1, DNAJC10, SPEF1,
SPATA20, TANC1, NGLY1, FAHD1, ATP6AP2, FAM111A, ENSG00000279362, CIZ1, SLC35B4, FBXO15, ENSG00000225670, LRRC41, XPO1, MIR548AL, AC004702.1, RXRB, PSORS1C1, CEPT1, MIR5787, ENSG00000257569, TRIM6, ARPC1A, ZNF561, TMCO1, ENSG00000233797,
Metazoa_SRP, B3GNT4, SPI1, POLR3E, OXSM, AIMP1, PPM1K-DT, LMTK2, OTUD6B, PDE8A, OSTM1, ENSG00000228288, SRP19, COXFA4, TCP11L1, MPZ, SFT2D1, MIR4435-2HG, TRIM33, ZNF37A, ADIPOR1, ZNF540, TNRC6C, RNF32-DT, RPUSD2,
THTPA, MVB12A, TMEM120B, KCNC3, MYBBP1A, HCFC2, NFKBIB, AC015802.4, JAK2, TMEM131L, WASHC2C, ENSG00000271414, ENSG00000228709, VPS33A, TAF2, ENSG00000230789, BAG6, TNFRSF21, APOL6, LYAR, TRAPPC14, TMEM79, SSBP2, RNU6-1309P, EEF1D,
ABHD16A, MTHFS, MRPL53, HEXA-AS1, HOXC10, LINC02525, KLHL24, TRBV8-1, ATP6V0CP3, ALOX12B, SRSF11, SLC35F5, REPS2, CIB2, SDHAF1, ENSG00000272677, ENSG00000267385, ENSG00000124593, CCDC127, DCAKD, PA2G4, SNORA71E, LOC107984948, ISCA1, ADAT1,
SCAT2, TEX19, TSPAN4, ZNF473-AS1, CBX3, LRRC36, TSC2, LGR6, PNPT1, YOD1, ERP44, PIK3AP1, ENSG00000266929, PFKM, EPS15L1, ODR4, ENSG00000227245, TRIM7, RNU6-7, SCN1B, PTPN12, LINC00690, RARA, BTRC, GNAI3,
SF3B6, GSPT1, ENSG00000214646, EFTUD2, SPC25, CACNB3, TUBGCP3, VWDE, PEX26, ENSG00000235945, FKBP14, XNDC1N, SLCO1A2, NSD1, PEX13, TTC14, CLDN7, SNORD60, MGRN1, MAML3, ARHGEF10, SEPTIN8, ZNF337-AS1, SMC4, ACP1,
ITPR3, RBL2, ATXN2, MOSMO, DENR, ALG5, SH3GL1, SGSM3, RAB11B, ENSG00000261439, MRPL44, KYAT3, FBXW11, TLE5, ENSG00000204055, MRPS23, SCN8A, ZNF565, BBX, ENSG00000280400, TRBV14, BTG3, BCAP31, JARID2-AS1, QDPR,
IKBIP, NECAP1, NUDCD1, MED22, ZCCHC7, MTURN, PANX1, POLR2J4, ATP2B1, ANGEL1, MRPL27, SPATA2, KIAA0319, ENSG00000240429, LRRFIP1, AC074044.1, TGFBR3, ENSG00000261242, MGAT5B, ENSG00000279584, NSUN3, EMC8, MIR1224, MED15, HPS1,
BARHL1, CREB5, AL359710.1, AEN, LAMTOR5-AS1, NFE2L2, ENSG00000249372, COX4I1, MRPS34, CYB5B, RUMY2, ING1, PRKAB2, KIF11, BRD3, SHKBP1, SMG7-AS1, PPFIBP2, RFX5, TARS1, TTC13, LRRC51, FLCN, ENSG00000236790, PREB,
MAIP1, ISYNA1, AUP1, MTTP, SH3BGRL3, ACCS, ATPAF1, ENSG00000245112, KCNH4, RPS2P36, MRPS24, ENSG00000163156, SCO1, ROBO3, PRPF18, APH1B, MAK16, CARS1, TBL1X, ZBTB32, GATB, ENSG00000204709, SRA1, ENSG00000254699, AC005342.2,
BORCS7, ATG13, EIF2B4, CD40, POLR1HASP, IL5, NDUFV1, SETMAR, ZNF112, BST2, YWHAQ, DUSP28, CNDP2, ARMC9, CHCHD2P1, IL23A, EZR, CCDC22, DNAAF1, PTMA, PTPRN2, ENSG00000255104, ENSG00000271855, RAP1B, DUSP14,
MAP3K4-AS1, HPCA, USP10, MSRA, ATXN2-AS, LRP10, PRDX4, DFFB, BCL7C, CDC123, INTS13, SHC4, LOC124900421, LEO1, WWP1, TMEM63B, ENSG00000261575, RSF1, ARHGEF26, ENSG00000246263, SAP18, GRAMD2B, TNFRSF14, AC005972.1, TM2D3,
MEPCE, MIER1, ENSG00000261471, SMARCC2, ENSG00000217825, MIR4672, TATDN3, ZNF263, TCHP, TUBB, HACD2, TMEM70, IGF1, TMEM223, HCG9, PSMC3IP, NLK, REN, PLSCR3, ELN-AS1, ENSG00000258311, HMGB1, PRH1-PRR4, RAP2B, CPNE7,
MGST3, MT1X, DEAF1, BBS9, CZIB, SH3BP2, ENSG00000283208, BPHL, CALR3, KCTD14, OCIAD1, FANCG, INVS, PGP, ENSG00000228917, RPS6KB2, VPS11, ENSG00000225880, DIMT1, CLMP, DPY19L3-DT, FRRS1, SETD5, SNORA80D, LINC00574,
IBA57-DT, CXXC1, ENSG00000249540, Z98884.1, LOC124902629, FAM111A-DT, ENSG00000272931, HSF1, MYO18B, AC068790.3, AMPD2, LAMTOR2, WDR43, MIR4999, EIF5B, MIR5588, CNTD1, RNVU1-18, NRAS, EPS15, LINC01270, LIPC, IL18RAP, CTBP1-DT, DAP,
NUP210, MRPL1, APBB1, MYEOV, SIRT3, MLF1-DT, LNC-LBCS, UFD1, RAB35, BTAF1, UNC119B, PARG, ZNF764, PHF19, TOR1AIP1, ECI2, BMAL1, ENSG00000244009, TRIP11, RALBP1, ZMAT2, SLC25A51, CCT2, ZNF852, AC126696.1,
CCNDBP1, ENSG00000258957, TMEM191B, MPC2, WAC, POLD4, AIRIM, SNX30-DT, SRGN, UBXN8, CLOCK, RBAK, ACTL6A, RAMP1, ARHGEF37, PHLPP1, ETV2, LAMB3, ENSG00000267518, PLAGL1, ENSG00000245910, DUSP5, SCN4B, NOS1AP, LAMTOR1,
ENSG00000253882, DGKQ, LTV1, LTBR, GGNBP2, MMACHC, ENSG00000186448, GPR3, ENSG00000232756, DUSP22, H2AZ1, SUPT6H, ENSG00000274605, GABARAP, CKLF, LOC102724023, ENDOG, GCK, CCDC80, ARHGAP21, CBX5, AC135178.4, ATP2C1, PREPL, PNCK,
FLYWCH1, AL034428.1, REXO4, ENSG00000260342, ARFGEF1, CDK1, KDM2B, SERGEF, SNIP1, LOC101927702, RN7SL443P, MTO1, RNASEH2A, EPS8L1, ENSG00000266575, SERPINI1, CYP2T1P, CLINT1, UBE2Q1, CLIC4, MAN1A1, ENSG00000271949, LINC02482, SYMPK, LRATD2,
SNHG5, CELSR2, ENSG00000280304, RAC3, NBN, TACO1, MIR3939, HSD17B14, CORO1A, ZNF569, ERVFRD-1, ZNF395, TSPEAR-AS1, H2AC8, ENSG00000266364, ZNF714, MIR6853, NR3C2, ZNF445, PML, PACSIN1, CCNB2, MARCHF5, CYB5R5, RPL37A-DT,
SLC17A6, UBE2D4, ENSG00000283299, HIBCH, GOLT1B, CYB561, MAMSTR, PPP2R5B, EWSR1, TP53I3, MLLT6, SPIN2B, C8orf82, NPEPPS, ZNF225-AS1, ZNF264, NKIRAS2, KIAA0586, TEX38, PAIP2B, NOC4L, AL355075.3, LCORL, ENSG00000267750, HAUS5-DT,
WDPCP, TNPO2, SLC35A3, RNU6-800P, CHST2, ENSG00000204060, MRPL20-AS1, GADD45B, USF2, ENSG00000234350, PPFIA1, MRPL16, CANT1, MT-TY, UBR3, EIF4H, PABPC4, EIF3A, MACROH2A1, ENSG00000215464, DCTPP1, OAZ1, PSD2-AS1, DEPP1, AC084036.1,
ENSG00000270711, RFC2, RRP1, LHFPL4, PURB, TOR2A, ENSG00000253390, LRRC74B, ABCA4, GTF2IRD1P1, ZNF518A, ATOSB, ENSG00000279988, SPTY2D1, GADD45A, ZNF514, AC004771.3, SEC14L2, AL355810.1, CNOT6L, CATIP-AS1, CHML, NOL12, C1QL1, ZNF25-DT,
TSPAN32, TMPRSS11F, ENSG00000260851, MCFD2, IDH1-AS1, SLC15A4, KDM3B, EIF2D, PYGB, GLMN, LSM5, CD22, TM9SF3, WRAP53, KRABD5, TRUB1, AP3M2, CSTF3, RPL10, GPN1, DENND4C, SIRT4, B3GNT5, KIF21B, AC078795.1,
TFDP1, HIST2H2AA4, SMG5, C2orf76, DIPK2A, MRPL39, CFAP68, PSMG2, TUBB2A, POLR2K, ENSG00000259827, CSNK1G2, MT-TP, TMEM187, KLHDC8A, KCMF1, GET1, IL6R, ISG20, ENSG00000226212, MHENCR, RAB11FIP3, IGFL4, ENSG00000231584, ENSG00000272647,
ABITRAM, MFAP1, APPL2, NMT1, FCHSD1, TRIM23, HSPA1B, AC022098.2, TMA16, RNFT2, HEATR5A-DT, AKAP11, GTPBP8, CTDSP1, OIP5-AS1, RPL15, CYP4F3, SMARCD2, H2BC8, ENSG00000214439, PAQR4, VIRMA-DT, LOC102723305, ENSG00000237643, ZNF16,
MPP1, ANKRD23, GSKIP, RBL1, DACT3-AS1, LINC00635, ZNF449, CENPB, AC100793.2, FOXP4, MRPS30-DT, AC011005.4, NSUN6, CS, LIMS1, BICRAL, PGGHG, HMGCL, BRPF1, ATP5PD, FNDC5, ZNF451, CHAF1A, RNVU1-26, ALKBH2,
HAUS1, FTH1P29, SKIC8, TGS1, APEX1, AP3M1, EP300, NUP153, PEX3, GFER, CLN3, RNF11, AC010761.2, VPS37D, CTNNB1, OSTC, SNORA24, SSB, AP001469.3, HDGFL2, CFAP74, AC131235.3, GMEB2, LRRIQ3, ZNF850-DT,
ZNF611, DBP, WDR75, RNU2-63P, EIF2B3, FZD4, UTP11, SMIM7, TEX14, ENSG00000184220, MRPS15, TRAPPC2B, BTN3A2, MTA2, ACHE, PARS2, AL357140.2, KLC2, TTBK1, FNBP1, ENSG00000227702, BCYRN1, PTPN9, RNF113A, SLC4A2,
DCTN6-DT, SMC2, TARDBP, LETM1, PHETA1, LOC124904154, PHF14, CSPP1, MARCHF4, ERI2, FMO4, AC026803.2, SLC44A1, RAB11FIP2, ZNF232-AS1, SLC3A2, LAMB4, GOSR1, ENSG00000280138, ENSG00000283515, WDR87, NMI, HECTD4, AAMDC, PSMB6,
DPH2, UBE2E2, TTC39A, TLN2, HPS6, LINC02259, CDC5L, EML2, PARP6, HYAL3, TSPAN31, CPB2-AS1, KCTD10, MASTL, TCFL5, ZNF542P, EXOSC2, HOXB9, DZANK1, PIGQ, SYPL1, HIC2, BICD2, AC103876.1, CBFA2T2,
BRF2, FBXL20, FUT1, SLC25A26, ZNF710, MTCH2, MFSD8, PTPN21, PARP4, UBAP1, ENSG00000125514, ART4, ENSG00000238290, UBQLN1-AS1, ANKRD27, MRPL36, THOP1, CLEC16A, AP000892.1, ZNF274, RPGR, ERCC5, AC020743.1, CFL1P8, HIPK3,
AC093503.1, COX19, RAB27A, GPRC5D-AS1, AC124276.1, DRAM2, SPTB, UNC119, UROD, ASB6, NEDD8, E2F2, ENSG00000271980, LINC01600, CAMSAP2, ZNF396, OBSL1, PMS2, USP14, ZNF646, SYF2, TP53, CAMTA2, TGM5, ENSG00000272969,
TBC1D8B, RAP1GAP, MBOAT7, BLMH, ENSG00000224505, SELPLG, TBC1D4, MRPS11, ATP5MG, EFCAB14, AC009309.1, CNBD2, LRWD1, ENSG00000276087, ZBTB11, SUCLA2, C2, RPS25, DCLRE1B, SMPD3, APOBEC3D, CFAP263, CCDC137P1, IGLV3-32, RAB35-AS1,
ENSG00000272933, FAR1, ZNF25, DHRS3, LOC105370047, RAB8A, RHBDD2, INKA2, SLC2A4, RNU4ATAC, FASTK, ENSG00000251357, VCL, AKR1C1, MIR2113HG, RNVU1-28, MIR4441, LINC02175, PPIAP30, MIR1538, ACACA, SACK1G, PAQR3, CLASP1, ASNS,
ENSG00000232104, CLU, PLXNC1, ZNF285, SLC36A1, MAML2, ZNF239, PPP1R15B, LEF1, TYW2, KIN, FHL2, DNAJB13, CABP1-DT, SAMM50, WDR12, CASP3, IMPA2, MOV10L1, IMPDH1, GMCL1, NOSTRIN, NAP1L4, WASL, AC096992.2,
CCDC90B, PSPH, MRPL45, ENSG00000214145, UBA7, RFC5, ASIC4, SMARCD3, ZNF566-AS1, ENSG00000274086, ENSG00000230185, ENSG00000267676, PRELID3A, NR1H3, ATG4C, TMEM80, RAB4A, RADIL, SART1, ENSG00000232947, MED7, CUL4B, ENSG00000269307, ZNG1B, SUSD3,
B4GALT1, SUV39H1, GPHRA, PSMD7, ZFAS1, TGOLN2, QTRT2, LOC107986837, POP1, ENSG00000277112, UBE2V1, L3HYPDH, AC079801.1, AL138966.2, MAFK, FGFRL1, MYRF, AC008406.3, ACVR2A, CHCHD10, SGPL1, ACAT1, ENSG00000180385, INSIG1-DT, NDUFC1
